Organism: Homo sapiens
Source: miEAA, GO Annotations indirect mature

microRNAs (7):
hsa-miR-127-3p hsa-miR-1285-3p hsa-miR-155-5p hsa-miR-30a-5p hsa-miR-34a-5p hsa-miR-375-3p hsa-miR-7-5p

microRNA set: histone serotonyltransferase activity (GO:0120295)
